Disease: autosomal dominant distal hereditary motor neuronopathy 15
Species: Danio rerio
Database: Alliance of Genome Resources disease annotations
Description: An autosomal dominant distal hereditary motor neuronopathy that is characterized by adult onset of slowly progressive distal weakness and atrophy of the lower limbs associated with absent reflexes and that has material basis in heterozygous mutation in the BAG3 gene on chromosome 10q26.
Identifier: DOID:0051042
Synonyms: HMND15; NEUROPATHY, DISTAL HEREDITARY MOTOR, AUTOSOMAL DOMINANT 15
Parent terms: is a autosomal dominant distal hereditary motor neuronopathy
Evidence codes: IEA electronic annotation

Associated genes (1):
- bag3 (BAG cochaperone 3): implicated via orthology, IEA based on BAG3 (Hsa)
